TCMDC-135051
Homo sapiens, Probes & Drugs

Targets (8):
- CLK4 (CDC like kinase 4): cellular pActivity 6.17
- DYRK1A (dual specificity tyrosine phosphorylation regulated kinase 1A): cellular pActivity 5.08
- CLK2 (CDC like kinase 2): cellular pActivity 6.11
- GSK3B (glycogen synthase kinase 3 beta): cellular pActivity 5.88
- CLK3 (CDC like kinase 3): cellular pActivity 5.62
- PF3D7_1114700: biochemical pActivity 6.49
- CLK1 (CDC like kinase 1): cellular pActivity 6.22
- DYRK1B (dual specificity tyrosine phosphorylation regulated kinase 1B): cellular pActivity 5.46
